Gene set: MP_ABNORMAL_BONE_OSSIFICATION
Species: Mus musculus
Database: MSigDB 2026.2.Mm, Mammalian Phenotype Ontology
Description: any anomaly in the formation of bone or of a bony substance, or the conversion of fibrous tissue or of cartilage into bone or a bony substance
Exact source: MP:0008271

Members (396):
Zfhx4, Mbtps2, Dppa4, Serpinf1, Crtap, Cyb561, Mmp13, Esr2, Acp2, Dchs1, Tab1, Satb2, Npr3, Tgfb1, B3glct, Wdr4, Adipoq, Per2, Igf2r, Mmp14, Clcn7, Kl, Tbx15, Dhrs3, Dpp3,
Fgf9, Calcr, Trps1, Dll3, Cdk10, Egr2, Suco, Twist1, Clec11a, Nsd2, Dusp6, Bgn, Inpp5e, Nsdhl, Gata1, Tmem53, Scube2, Hyal2, Pex2, Csgalnact1, Prickle1, D430041D05Rik, Ttll4, Fstl1, Npr2,
Slc20a1, Notch2, Rnf169, Pgap4, Il6st, Hspg2, Notch3, Cep57, Myog, Nos2, Amer1, Nedd4, Wwtr1, Xbp1, Tnfsf11, Plekhm1, Lnpk, Nfe2, Mrps35, Thrb, Tnnt3, Tyrobp, Ano5, Inpp4b, Bmpr2,
Cant1, Kcnj2, Mia3, Fat4, Rassf2, Ano6, Mta1, Creb3l1, Phex, Hdac4, Col2a1, Crebbp, Bmp5, Prdm16, Slc10a7, Fgf23, Gsk3b, Col1a1, Tmem119, Tent5a, Hells, Pex7, Phf14, Sost, Csf1,
Pappa, Ndst1, Il10, Fgfrl1, Mta3, Nbr1, Babam2, Pgr, Ddx52, Calca, Tshr, Phf20, Sin3b, Pfas, Clec4a2, Dlx5, Igf1, Mpi, Sox11, Pcgf2, Foxn3, Igf1r, Lasp1, Sostdc1, Ryr1,
Rin3, Tacc3, Pkdcc, Cxxc5, Runx3, Hhat, Sfrp4, Ppard, Slc38a10, Trip11, Csf1r, Elk4, Med31, Ids, Tmco1, Phospho1, Isg15, Gprc6a, Lmnb1, Ifngr1, Aldh2, Hoxa4, Rspo2, Cbfb, Fndc3b,
Pparg, Cbs, Klf10, Zfp467, Prrx1, Mllt3, Grin2d, Gcm2, Thra, Hivep3, T, Mgat2, Xylb, Tbx22, Nell1, Msx2, Cnn1, Ccn2, Cst5, Sox5, Gse1, Gc, Tgfbr1, Atf4, Ptpn2,
Mir140, Pkd1, Bmncr, Gdf5, Mtnr1a, Tbc1d2b, Wnt3a, Il11, Cul7, Stag1, Pax8, Bmp7, Eif2ak3, Mettl5, Itgb2, Fgfr1, Gt(ROSA)26Sor, Fgfr3, Rps6ka3, Scube3, Ibsp, Col1a2, Cd68, Papss2, Asap1,
Arb2a, Nmnat1, En1, Clk1, Mir185, Xylt1, Sox9, Wnt5a, Ifitm5, Epc1, Cav1, Lrp6, Ank, Fuz, Ptch1, Chuk, Mysm1, Six1, Myf5, Gna11, Prtg, Col12a1, Dmp1, Tgfbr3, Ltbp3,
Src, Cdkn1c, Mir188, Zeb1, Cyp27b1, Acp5, Rpl29, Sik3, Firrm, Casp3, Dkk2, Esr1, Enpp1, Myf6, Megf8, Pgd, Ebf1, Mmp9, Cpap, Tcirg1, Ptgs2, Gskip, Irs1, Sqstm1, Snx10,
Lrp4, Wdr19, Ddr1, Alkbh1, Parvb, Usp1, Fgl1, Hoxc10, Ccp110, Cyp24a1, Rps7, Pthlh, Dyrk2, Atp6v1h, Six2, Glce, Prkg2, Samd1, Foxc1, Duox2, Kdm6b, Gli3, 2810408A11Rik, Dnm3os, Fgf18,
Lrp5, Tnni2, Kat6b, Wdr11, Apaf1, Fam210a, Rnf2, Slc29a1, Naca, Prkar1a, Cthrc1, Memo1, Nkx3-2, Gja1, Pdgfra, Prdm5, Fig4, Slc34a1, Cnot3, Hoxd13, Fam117b, Hs2st1, Sp7, Fosl2, Arid5b,
Pole3, Vdr, Hdac8, Tcof1, Fzd9, Fgfr2, Plk2, Pth1r, Drg2, Cisd2, Nfix, Pds5a, Ednrb, Slc26a2, Terc, Foxc2, Ostm1, Gpc3, Cebpb, Tmem64, Ehmt1, Sfrp2, Nppc, Lrrk1, Smpd3,
Asah1, Sh3bp2, Flnb, Ccn3, Itgb1bp1, Tob1, Ly6a, Cilk1, Slc7a7, Pyy, Bmp6, Htr1b, Ahdc1, Ppib, Nabp2, Intu, Ihh, Prss50, Twsg1, Mgp, P3h1, Pds5b, Dhx40, Id4, Slc13a4,
Frem1, Plagl1, Thbs3, Nipbl, Mef2c, Sp3, Cnmd, Nos3, Axin2, Gli2, Gfra4, Runx2, Casr, Psen1, Irf6, Evc, Gulo, Siglec15, Postn, Pth, Mecom, Chsy1, Mks1, Prlr, Col11a1,
Mepe, Tmem107, Alpl, Marchf9, Sbno2, Spp1, Ror2, Utf1, Col10a1, Tcf15, Ext2, Ghr, Lmna, Erf, Ric1, Sh3pxd2b, Nog, Aff3, Vangl2, Prkcd, Igf2
